# NIPA1

Organism: Homo sapiens
Source: miEAA, NPInter mature

microRNAs (18):
hsa-miR-580-3p, hsa-miR-134-5p, hsa-miR-501-3p, hsa-miR-3118, hsa-miR-532-3p, hsa-miR-1294, hsa-miR-556-3p, hsa-miR-96-3p, hsa-miR-590-3p, hsa-miR-433-3p, hsa-miR-101-3p, hsa-miR-548g-3p, hsa-miR-633, hsa-miR-1302, hsa-miR-1262, hsa-miR-549a-3p, hsa-miR-186-3p, hsa-miR-202-3p
